Organism: Xenopus tropicalis
Source: Gene Ontology annotations
Aspect: molecular function
Evidence codes: IEA electronic annotation

Genes annotated directly (1):
- zranb2 (zinc finger RANBP2-type containing 2): enables, IEA

GO term: lipid antigen binding
Binding to a lipid antigen.
Identifier: GO:0030882
Parent terms: is a antigen binding; is a lipid binding
